lipase activity
Macaca mulatta, Gene Ontology annotations

Catalysis of the hydrolysis of a lipid.

Identifier: GO:0016298
Parent terms: is a hydrolase activity, acting on ester bonds
Child terms with annotated genes: sterol ester esterase activity (6); triacylglycerol lipase activity (18); monoacylglycerol lipase activity (14); galactolipase activity (1); diacylglycerol lipase activity (5); phospholipase activity (107)
Aspect: molecular function
Evidence codes: IBA biological aspect of ancestor; IEA electronic annotation

Genes annotated directly (6):
- FAM135B (family with sequence similarity 135 member B): enables, IBA
- LIPN (lipase family member N): enables, IEA; IBA
- FAM135A (family with sequence similarity 135 member A): enables, IBA
- LIPJ (lipase family member J): enables, IBA; IEA
- LIPK (lipase family member K): enables, IBA; IEA
- LIPM (lipase family member M): enables, IBA; IEA

Genes annotated directly: enables, IEA (22):
ABHD11, DAGLB, LCAT, LDAH, LIPA, LIPC, LIPE, LIPF, LIPG, LIPH, LIPI, LPL, LYPLA1, NOTUM, PLA1A, PLB1, PNLIP, PNLIPRP1, PNLIPRP2, PNLIPRP3, PNPLA7, TMEM41A

Further genes annotated to more specific terms (103):
PNPLA4, MGLL, GDPD3, ASPG, ABHD5, PLA2G4B, PLBD2, PNPLA8, PLA2G4E, PRDX6, DDHD2, SMPDL3A, ABHD4, SGMS2, ABHD2, PLCH2, LOC699486, PLA2G12B, PLCB2, ABHD12B, ENPP2, ABHD3, PLCB3, PHOSPHO1, PLCE1,
PLA2G4A, A0A5F8AN00, PLD1, PLCB1, ABHD16A, PLA2G4D, SMPD3, GDPD5, NAPEPLD, ENPP7, PLAAT4, PLA2G15, DAGLA, ABHD12, GPLD1, CEL, PNPLA3, LYPLA2, PLCG1, PNPLA5, PLA2G1B, PROCA1, PLA2G2F, PLCB4, PLCZ1,
GDPD2, PLCG2, CCR1, PITPNM3, PLAAT5, PLA2G7, LOC718510, ABHD1, PNPLA2, PLA2G2D, CHRM5, PLA2G3, DDHD1, PLA2G12A, ABHD8, PLA2G5, LOC717517, PLA2G2A, EPHX1, ABHD15, PLBD1, ABHD6, PLAAT1, CFI, PLCL2,
GDPD4, PLA2G2E, AADAC, ABHD18, GDPD1, ABHD16B, PLD6, SMPD5, PLCL1, PLAAT3, PLCD3, PLCD4, PLD2, OC90, SMPD2, SGMS1, CCL5, SMPD1, PLA2G6, PNPLA6, PLA2G2C, PLA2G4F, SMPD4, CHRM3, PLCD1,
PLCH1, SEC23IP, PLA2G4C
